microRNA set: programmed DNA elimination by chromosome breakage (GO:0031052)
Species: Rattus norvegicus
Database: miEAA, GO Annotations indirect mature

microRNAs (1):
rno-let-7d-3p
